systemic lupus erythematosus
Homo sapiens, Harmonizome dataset DISEASES Text-mining Gene-Disease Association Evidence Scores

A lupus erythematosus that is an inflammation of connective tissue marked by skin rashes, joint pain and swelling, inflammation of the kidneys and inflammation of the tissue surrounding the heart. (Human Disease Ontology, DOID_9074)

Set type: disease
Association: gene-disease associations from automated text-mining of biomedical literature
Measurement: association by text-mining

Genes (725):
TNFSF13B, APOH, IRF5, TRIM21, CD4, C4A, CD79A, TLR7, TLR9, SNRNP70, RO60, TRIAP1, FCGR2A, STAT4, CR1, FCGR2B, CRP, CD40LG, BLK, CYCS, PTPN22, IFNA1, TNF, C3, H2AC20,
H2AC19, H2AC18, F3, HLA-DRB1, BANK1, PDCD1, CD19, IL10, TREX1, FOXP3, TNFAIP3, CDR1, IL6, CTLA4, CD40, IL2, ALB, FCGR3B, SNRPD1, F2, PRTN3, C1S, TNFSF4, C1R, ANXA5,
TNIP1, HSPG2, SNRPA, PHRF1, CD80, DNASE1, CD86, CD27, CD22, PRL, FAM167A, CD70, BMAL2, FCRL3, CD69, PXK, IL31RA, CD5, CFP, IL2RA, FASLG, FCGR3A, PROS1, ITGAM, ICAM1,
PTPN12, TNFRSF13C, HMGB1, CCL2, WDFY4, PTPRD, HLA-C, NT5C, HNRNPDL, CALR, IRF7, C1QB, C1QA, IL21, CXCR5, THBD, IL17A, IL18, HNRNPC, MPO, C1QC, ADAMTS13, IGLV7-43, VCAM1, IL1B,
TNFRSF1B, LYN, COL7A1, HLA-A, B2M, BLTP3A, DNMT1, VWF, CXCL10, IGHV3-9, IL4, SYK, TGFB1, H2AC17, STAT1, SELE, PTPN11, IGHV4-39, H2AC11, IFIH1, ETS1, HLA-DQA1, CD276, H2AC7, H2AC14,
CENPB, H2AZ2, H2AB2, MACROH2A2, H2AB1, H2AC12, H2AJ, TLR4, UBE2L3, HSPD1, H2AC8, H2AC4, PLG, CLEC4C, IGHV4-34, MX1, APCS, LY6E, SLC15A4, MIR146A, TYK2, ITGAL, FN1, C5AR1, MACROH2A1,
HLA-B, TLR3, CD247, PCNA, IFIT1, CXCR3, POLR3D, IL1RN, LY9, CDR2, F8, HLA-DQB3, CD180, CR2, SIGIRR, TLR8, SP100, BCR, HLA-DRB4, IFNG, LCN2, SERPINC1, H2BC26, H2BC18, H2BC1,
CD38, H2BC9, H2BC5, MYD88, CD55, RNASEH2A, SSB, H2BC4, H2BC7, TOP1, HNRNPA2B1, IFI16, TRAF1, IL7R, TNFRSF1A, SNRPC, CREM, LTF, IFNAR2, CD72, SERPINF2, SAMHD1, TBX21, IKZF1, ACE,
VDR, FCGR1A, RPL7, IL1A, ENPEP, FCN3, PADI4, IRAK1, CSF2, SULT2A1, CD226, HLA-DRB5, MIF, GRIN2A, F5, SIK1, XKR6, POMC, OAS1, FTH1, SH2D1A, MBL2, HLA-DPB1, HARS1, CLU,
LCK, PTPN3, ALPL, CAMK4, TMEM39A, LRRC18, TLR2, ALPG, ALPP, LGALS8, FTL, HEBP2, APOA1, CFI, IL16, TNFRSF13B, OASL, CD34, CXCL13, CD59, MERTK, SPP1, ENO1, SLAMF6, CD44,
IFNK, MRAP, IL23R, SLK, ISG15, AQP4, DSG3, LYZ, SELP, TRAF6, CTSG, SIGLEC1, IRF3, GAS6, KLRC2, OAS2, CD244, IGHV3-30, TSPO, CXCL9, FCER1G, RASGRP1, ESR1, FLRT2, INSR,
CCR7, COX5A, IL22, HSPA4, F12, PARP1, CD1D, CCR5, C2, CFB, CXCL12, CFH, ICOS, TRIM68, AIM2, MYDGF, TNFRSF21, HSP90AA1, HLA-DQB1, IFNA17, CD83, LRRC20, VSIG2, LBH, WHR1,
OR8D4, TMEM131L, TMEM187, OR2H2, DXO, MFGE8, NECTIN2, CNTN5, ELANE, ADA, HLA-E, PLAT, TNFRSF18, UNC93B1, NCAM1, IFNAR1, DNASE1L3, TRAC, BTLA, IL18BP, IGHV3-43, CD1C, PPBP, ANKS1A, NCF2,
LAIR1, LILRB1, MEFV, GZMB, IL6R, IFNA21, PTPRC, GSTA3, GSTA2, GSTA4, TPMT, HSP90AB1, HOXC4, KLRC1, PPP2CA, STAT3, NUCLEOLIN, MASP2, SAA1, PIGA, GSTA1, NFKB1, ZNF423, PROCR, TLR5,
TG, CASP3, RASGRP3, TNFSF12, NAT2, VWDE, C4B, HERC3, INS, MMP9, BTK, RNASEH2B, GSK3B, CARD17P, IGLV8-61, CLEC17A, MAP4K3, TNFSF10, NLRP1, TRIM49, CASP8, IFNGR1, MMP3, S100A8, GATA3,
CABP2, ANXA2, SLAMF1, ADAR, IRF1, LTA, RAVER2, ITGAX, SERPING1, LEP, COG2, RPF1, H2AC13, CCR6, H2AC15, HLA-DMA, SLC22A4, H2AC16, RNF112, TNFRSF12A, TNFSF13, SFPQ, THY1, H3-3A, H3-3B,
NBPF10, SOD2, PYHIN1, RANBP10, TNFRSF6B, SCO1, RPS20, TARS2, TAFA2, PEX5L, DYNC1I2, WAPL, TNPO3, FCN2, LAMP1, H3-7, PEPD, TNIP2, IRF4, OAS3, TFRC, PON1, XXYLT1, CD46, ATG5,
CD68, KIR2DL1, IL10RA, IFI44, PRF1, SDC2, CAT, MECP2, ANXA11, ERV3-1, NLRP3, TET3, CLTA, HP, TADA1, SLAMF7, LAIR2, ATF6B, IL15, HPR, GRIN2B, CENPV, MTHFR, KLRK1, PXMP4,
SSRP1, BABAM1, METTL16, OR10K1, SLU7, MNDA, MYO9B, FCHSD2, DNMT3B, MBD4, NFKBIA, NELFCD, APOB, CFHR4, STAT2, PDE4C, FAM78B, PRKAR2B, SF1, ABCB1, LPA, VSTM1, EYS, SCARB2, CCR2,
IFI27, OR13C4, PIGG, HCFC1, AICDA, KNG1, HSPA14, TRIM22, TMEM11, LMNB1, CAMP, SNRPD2, RNASE1, CXCL8, SIRPG, MPL, REL, CD36, IGKV3-15, LCP2, AXL, TRADD, CDHR5, IFNA2, IFNGR2,
BCL2, PRRC2A, PSMA4, JAZF1, NCR1, SELL, RORC, ITGA2, BPI, PTH, PLA2G1B, YY1, SRC, SRRM1, LMOD2, DDX19B, RAG1, CENPQ, PRLR, NOS3, AMH, MBP, IL27RA, RSPH6A, HBA2,
FADD, IFIT3, CD48, MICA, SELPLG, CCL3L1, KLKB1, TF, TP53, ATP6V1G2, ERVW-1, AP1M1, CD93, JUN, WDR11, SCARB1, AGER, ACTB, PIGN, CCL5, MED14, BEND3, DCLK3, RSBN1, IGLC3,
IL12B, GSTM1, ITGA4, IFNLR1, RIGI, CFHR1, SARDH, VAV1, ITGB2, PTPA, CCL21, SH3BGRL3, APOL1, CENPT, PPM1H, FCRL4, DEFA3, MTOR, SP1, LILRA1, CD24, COL17A1, TNFRSF11B, B3GAT1, FCN1,
KIR3DL2, MN1, PIK3C2A, KIF5A, MASP1, NGF, GAD2, OR10T2, IRF8, ACTG1, TSPAN33, DHODH, CYP2C19, KPNA1, GPX4, GSTT4, GSTT1, CYP2D7, CADPS, NLN, NR3C1, IL4R, AKT1, COL2A1, TRAF3IP2,
KLRD1, NOD2, CYP2D6, CCL19, GTF2F1, ZBTB20, IFI44L, SRSF5, GPX1, CD84, HMGB2, MARCO, HNRNPA1, NUMA1, CLEC16A, PIK3CG, SNRPA1, PPIG, OR10K2, TREX2, MCAM, SEPTIN2, TANC1, PLSCR1, KIR2DL3,
DEK, IFNB1, OR6B2, RFX1, HLA-DQA2, HLA-G, TNXA, TNXB, H1-5, IDO1, GZMA, GPI, GNS, ADAMTSL1, RIPK2, ICA1, AIRE, DSG1, GNRH1, DDX6, NRP1, IRF2, STXBP6, FBXL20, BGLAP,
PTTG1, DNMT3A, ELF1, GMIP, ITPR3, FYB1, ARID5B, CAST, SEC61G, FOXG1, COIL, BST2, RUNX1, KIF20B, LDLR, CA2, CFD, EXO1, CENPC, MDGA2, SLC3A2, RABGAP1L, H1-1, P2RX7, GPX5,
SOCS1, S100B, EIF3C, FYN, DUT, TNFRSF4, HMOX2, TYROBP, KLRB1, TPO, CD8A, KIAA0319L, BCL2L1, FBLL1, TRIM5, PIGF, KLHL12, NAMPT, AVP, SERPINA1, CCL3, TTC34, MMEL1, LPL, TARS1,
SERPINE1, GADD45A, XRCC4, RBM23, MAVS, HLA-DQB2, PTK2B, CD79B, EXOC4, IRAK4, PTMS, B3GNT1, SEMA3A, CHI3L1, CABIN1, FOS, MIR21, CXCL16, THPO, TIMP1, FOXJ1, TNFSF18, CFHR5, KLK1, PSIP1
